# Hepatoma, Morris

Organism: Homo sapiens
Source: DisGeNET, curated associations
Class: Neoplastic Process; Experimental Model of Disease

Associated genes (110):
- TP53 (tumor protein p53): score 0.50; CTD; 1 papers
- MAPK1 (mitogen-activated protein kinase 1): score 0.31; CTD; 1 papers
- TNF (tumor necrosis factor): score 0.31; CTD; 1 papers
- AFP (alpha fetoprotein): score 0.30; CTD; 1 papers
- ALAS2 (5'-aminolevulinate synthase 2): score 0.30; CTD; 1 papers
- APOA4 (apolipoprotein A4): score 0.30; CTD; 1 papers
- APOC2 (apolipoprotein C2): score 0.30; CTD; 1 papers
- FAS (Fas cell surface death receptor): score 0.30; CTD; 1 papers
- ATP7A (ATPase copper transporting alpha): score 0.30; CTD; 1 papers
- ATP7B (ATPase copper transporting beta): score 0.30; CTD; 1 papers
- BAK1 (BCL2 antagonist/killer 1): score 0.30; CTD; 1 papers
- CCND1 (cyclin D1): score 0.30; CTD; 1 papers
- BCL2 (BCL2 apoptosis regulator): score 0.30; CTD; 2 papers
- BCL2L1 (BCL2 like 1): score 0.30; CTD; 2 papers
- CD63 (CD63 molecule): score 0.30; CTD; 1 papers
- CDH1 (cadherin 1): score 0.30; CTD; 2 papers
- SLC31A1 (solute carrier family 31 member 1): score 0.30; CTD; 1 papers
- CP (ceruloplasmin): score 0.30; CTD; 1 papers
- CTNNB1 (catenin beta 1): score 0.30; CTD; 3 papers
- CYP1A2 (cytochrome P450 family 1 subfamily A member 2): score 0.30; CTD; 2 papers
- CYP2E1 (cytochrome P450 family 2 subfamily E member 1): score 0.30; CTD; 1 papers
- ENO2 (enolase 2): score 0.30; CTD; 1 papers
- F12 (coagulation factor XII): score 0.30; CTD; 1 papers
- FOXM1 (forkhead box M1): score 0.30; CTD; 1 papers
- GJB1 (gap junction protein beta 1): score 0.30; CTD; 1 papers
- GLUL (glutamate-ammonia ligase): score 0.30; CTD; 2 papers
- GRP (gastrin releasing peptide): score 0.30; CTD; 1 papers
- GSTP1 (glutathione S-transferase pi 1): score 0.30; CTD; 4 papers
- HGF (hepatocyte growth factor): score 0.30; CTD; 1 papers
- HRAS (HRas proto-oncogene, GTPase): score 0.30; CTD; 4 papers
- IL6 (interleukin 6): score 0.30; CTD; 1 papers
- JAK2 (Janus kinase 2): score 0.30; CTD; 1 papers
- KDR (kinase insert domain receptor): score 0.30; CTD; 1 papers
- KRAS (KRas proto-oncogene, GTPase): score 0.30; CTD; 1 papers
- MET (MET proto-oncogene, receptor tyrosine kinase): score 0.30; CTD; 1 papers
- MFGE8 (milk fat globule EGF and factor V/VIII domain containing): score 0.30; CTD; 1 papers
- CXCL9 (C-X-C motif chemokine ligand 9): score 0.30; CTD; 1 papers
- MMP2 (matrix metallopeptidase 2): score 0.30; CTD; 1 papers
- MYC (MYC proto-oncogene, bHLH transcription factor): score 0.30; CTD; 3 papers
- PRDX1 (peroxiredoxin 1): score 0.30; CTD; 1 papers
- PML (PML nuclear body scaffold): score 0.30; CTD; 1 papers
- PPAT (phosphoribosyl pyrophosphate amidotransferase): score 0.30; CTD; 1 papers
- MAPK3 (mitogen-activated protein kinase 3): score 0.30; CTD; 1 papers
- RB1 (RB transcriptional corepressor 1): score 0.30; CTD; 1 papers
- CCL20 (C-C motif chemokine ligand 20): score 0.30; CTD; 1 papers
- SOX4 (SRY-box transcription factor 4): score 0.30; CTD; 1 papers
- SPP1 (secreted phosphoprotein 1): score 0.30; CTD; 1 papers
- SQLE (squalene epoxidase): score 0.30; CTD; 1 papers
- STAT3 (signal transducer and activator of transcription 3): score 0.30; CTD; 2 papers
- TEK (TEK receptor tyrosine kinase): score 0.30; CTD; 1 papers
- TGFA (transforming growth factor alpha): score 0.30; CTD; 1 papers
- TGFB1 (transforming growth factor beta 1): score 0.30; CTD; 1 papers
- TK1 (thymidine kinase 1): score 0.30; CTD; 1 papers
- IKBKG (inhibitor of nuclear factor kappa B kinase regulatory subunit gamma): score 0.30; CTD; 1 papers
- SOCS1 (suppressor of cytokine signaling 1): score 0.30; CTD; 1 papers
- TNFRSF10B (TNF receptor superfamily member 10b): score 0.30; CTD; 1 papers
- TSC22D1 (TSC22 domain family member 1): score 0.30; CTD; 2 papers
- RGN (regucalcin): score 0.30; CTD; 1 papers
- NR1I3 (nuclear receptor subfamily 1 group I member 3): score 0.30; CTD; 3 papers
- RRAS2 (RAS related 2): score 0.30; CTD; 1 papers
- CCNDBP1 (cyclin D1 binding protein 1): score 0.30; CTD; 1 papers
- BBC3 (BCL2 binding component 3): score 0.30; CTD; 1 papers
- MPEG1 (macrophage expressed 1): score 0.30; CTD; 1 papers
- H19 (H19 imprinted maternally expressed transcript): score 0.30; CTD; 1 papers
- MIRLET7B (microRNA let-7b): score 0.30; CTD; 1 papers
- MIRLET7D (microRNA let-7d): score 0.30; CTD; 1 papers
- MIRLET7E (microRNA let-7e): score 0.30; CTD; 1 papers
- MIRLET7I (microRNA let-7i): score 0.30; CTD; 1 papers
- MIR10A (microRNA 10a): score 0.30; CTD; 1 papers
- MIR125A (microRNA 125a): score 0.30; CTD; 1 papers
- MIR145 (microRNA 145): score 0.30; CTD; 1 papers
- MIR18A (microRNA 18a): score 0.30; CTD; 1 papers
- MIR181C (microRNA 181c): score 0.30; CTD; 1 papers
- MIR183 (microRNA 183): score 0.30; CTD; 1 papers
- MIR186 (microRNA 186): score 0.30; CTD; 1 papers
- MIR195 (microRNA 195): score 0.30; CTD; 1 papers
- MIR200B (microRNA 200b): score 0.30; CTD; 1 papers
- MIR206 (microRNA 206): score 0.30; CTD; 1 papers
- MIR212 (microRNA 212): score 0.30; CTD; 1 papers
- MIR221 (microRNA 221): score 0.30; CTD; 1 papers
- MIR26B (microRNA 26b): score 0.30; CTD; 1 papers
- MIR301A (microRNA 301a): score 0.30; CTD; 1 papers
- MIR30A (microRNA 30a): score 0.30; CTD; 1 papers
- MIR30B (microRNA 30b): score 0.30; CTD; 1 papers
- MIR30D (microRNA 30d): score 0.30; CTD; 1 papers
- MIR30E (microRNA 30e): score 0.30; CTD; 1 papers
- MIR34A (microRNA 34a): score 0.30; CTD; 1 papers
- MIR98 (microRNA 98): score 0.30; CTD; 1 papers
- MIR99B (microRNA 99b): score 0.30; CTD; 1 papers
- MIR324 (microRNA 324): score 0.30; CTD; 1 papers
- MIR331 (microRNA 331): score 0.30; CTD; 1 papers
- MIR335 (microRNA 335): score 0.30; CTD; 1 papers
- MIR338 (microRNA 338): score 0.30; CTD; 1 papers
- MIR339 (microRNA 339): score 0.30; CTD; 1 papers
- MIR340 (microRNA 340): score 0.30; CTD; 1 papers
- MIR196B (microRNA 196b): score 0.30; CTD; 1 papers
- MIR383 (microRNA 383): score 0.30; CTD; 1 papers
- MIR429 (microRNA 429): score 0.30; CTD; 1 papers
- MIR409 (microRNA 409): score 0.30; CTD; 1 papers
- MIR181D (microRNA 181d): score 0.30; CTD; 1 papers
- MIR505 (microRNA 505): score 0.30; CTD; 1 papers
- MIR483 (microRNA 483): score 0.30; CTD; 1 papers
- MIR539 (microRNA 539): score 0.30; CTD; 1 papers
- MIR598 (microRNA 598): score 0.30; CTD; 1 papers
- MIR92B (microRNA 92b): score 0.30; CTD; 1 papers
- MIR652 (microRNA 652): score 0.30; CTD; 1 papers
- MIR671 (microRNA 671): score 0.30; CTD; 1 papers
- MIR300 (microRNA 300): score 0.30; CTD; 1 papers
- MIR708 (microRNA 708): score 0.30; CTD; 1 papers
- MIR760 (microRNA 760): score 0.30; CTD; 1 papers

UMLS: C0019207
